# cutaneous Paget's disease

Organism: Xenopus tropicalis
Source: Alliance of Genome Resources disease annotations
Evidence codes: IEA electronic annotation

A skin carcinoma that is characterized by infiltration of the skin by neoplastic large cells with abundant pale cytoplasm and large nuclei with prominent nucleoli.

Associated genes (1):
- pik3ca (phosphatidylinositol-4,5-bisphosphate 3-kinase catalytic subunit alpha): implicated via orthology, IEA based on PIK3CA (Hsa)

Identifier: DOID:3450
Synonyms: cutaneous Paget disease; Extra Mammary Paget's Disease; extramammary Paget's disease; extra mammary Paget disease; extramammary Paget disease; extra-mammary Pagets disease
Parent terms: is a adenocarcinoma; is a skin carcinoma; is a Ductal, Lobular, and Medullary Neoplasms
